SNUC5
Homo sapiens, Harmonizome dataset CCLE Cell Line Gene Mutation Profiles

cell line derived from large_intestine (Cancer Cell Line Encyclopedia)

Set type: cell line
Association: gene-cell line associations by mutation of gene in cell line
Measurement: gene mutation by hybrid capture sequencing

Genes (415):
AAK1, ABCC4, ABI1, ABL2, ACACB, ACSL6, ACVR1B, ACVR2A, ADAM10, ADAM22, ADAM28, ADAM29, ADAM32, ADAMTS20, ADCK2, ADCK5, ADGRG4, AFDN, AGAP2-AS1, AIFM3, AKAP12, AKAP6, ALDH7A1, ALK, ALS2,
AMZ2, ANKK1, APC, ARHGAP26, ARHGAP29, ARHGEF10, ARID1A, ASTN1, ATM, AURKC, AXL, BAP1, BAX, BCL2L11, BCL3, BCL9, BMPR1B, BRAF, BRCA2, BRD3, BRSK2, BTG1, BTRC, CACNB2, CAMK2A,
CAMK2B, CAMK2D, CASP1, CASP10, CASP2, CASP7, CASP9, CCNB1IP1, CD40, CDC25C, CDC5L, CDK11B, CDK20, CDKL1, CDKL2, CDKL3, CDKN1A, CHD1, CHD9, CHEK2, CHIC2, CHN1, CHUK, CIT, CLK2,
CLTCL1, CNTN6, COL14A1, COL3A1, COX6C, CREB3L2, CREBBP, CRKL, CRTC1, CSMD3, CSNK2A2, CSPG4, CSPP1, CTBP2, CTDSPL, CUBN, CYLD, CYP1A2, CYP1B1, CYP24A1, DACH1, DBN1, DGKB, DGKG, DLC1,
DLL4, DNAH8, DPYD, DUSP6, DYRK1A, DYRK2, EGF, EHBP1, EIF2AK1, EIF3A, EIF4A2, EIF4G1, ELF4, ELK1, EML4, EP300, EPHA4, EPHA6, EPHB2, ERBB3, ERLIN2, ERN2, ETV1, ETV6, F8,
FANCC, FANCI, FASN, FBN2, FBXW7, FCGR2B, FER, FGFR3, FIP1L1, FLI1, FLNC, FMN2, FN1, FNBP1, FOXE1, FOXO3, FRS2, FZD1, GLG1, GLI3, GLYATL2, GNAS, GRAMD1B, GRIA3, GRIK1,
GRIN2A, GRK1, GSK3A, GUCY2C, HAPLN1, HEPH, HERC2, HIF1A, HIPK1, HIPK4, HNF1A, HSPA4, IFNA2, IKBKB, IKZF1, IL1R1, INHBA, INPP5D, INSR, IRAK3, IRF4, ITGA10, ITGA7, ITGB4, ITGB6,
ITPR2, JAG1, JAK3, JARID2, JUN, JUNB, KALRN, KAT6B, KDM5A, KIAA1549, KLK7, KMT2C, LAMA1, LATS1, LATS2, LCK, LIF, LIFR, LIMK1, LRGUK, LRP1, LRP1B, LRRK2, MAF, MAML3,
MAP2K1, MAP2K2, MAP2K4, MAP2K5, MAP2K7, MAP3K1, MAP3K14, MAP3K19, MAP3K2, MAP3K20, MAP3K21, MAP3K4, MAP3K5, MAP3K7, MAP4K3, MAP4K4, MARK1, MARK2, MAST4, MCM3AP, MDM2, MECOM, MED13L, MELK, MEN1,
MET, MGA, MITF, MLLT6, MSN, MTCL1, MTMR11, MTOR, MYC, MYCL, MYH1, MYH9, MYLK, MYLK2, MYO3A, NAV3, NCAM1, NEK3, NEK4, NEK9, NF2, NFKB1, NFKBIA, NIPBL, NLRP1,
NLRP3, NOTCH2, NOTCH3, NOTCH4, NPAT, NPM1, NPR1, NPRL2, NR1H2, NTRK3, NUAK2, NUMA1, NYNRIN, OBSCN, OMD, ORMDL3, P4HB, PAX3, PAX5, PAXIP1, PBK, PCDH15, PCM1, PDE4DIP, PDGFB,
PDIK1L, PDK3, PDK4, PEAK1, PER1, PGGT1B, PGR, PHF3, PHIP, PHKG1, PI4KA, PIK3C2A, PIK3CA, PIK3R1, PIM3, PIP5K1C, PKHD1, PKN2, PKN3, PLCG2, PLD1, PLK2, PLK3, PLK4, PML,
PORCN, PPM1E, PRDM16, PRKAA1, PRKACA, PRKACG, PRKCG, PRKCH, PRKCI, PRKCQ, PRKDC, PSIP1, PSMA4, PTEN, PTPRC, PTPRD, RAC1, RAD50, RAG1, RBL1, RBPJ, RET, RGS22, RIF1, RIMS2,
RIOK2, RIPK3, ROBO1, ROBO2, ROR1, ROR2, ROS1, RPGRIP1, RPL22, RPS6KA3, RPS6KA5, RPS6KA6, RPS6KL1, RRM2, RUNX2, SACS, SBK2, SHC1, SLCO4A1, SMAD7, SMURF1, SMURF2, SNX19, SORL1, SOX2,
SPEG, SPP1, SPTAN1, SRPK1, SRPK2, STIL, STK10, STK24, STK25, STK3, STK31, STK38L, STK39, STK4, SYK, TAB1, TAOK3, TBK1, TCF21, TENM1, TESK2, TFDP1, TGFBR2, THRAP3, TIE1,
TIMP3, TLE1, TLR7, TLR9, TMEM123, TMPO, TNFRSF18, TNNI3K, TOP2B, TP53, TP53RK, TP63, TPM3, TPR, TRIO, TRPS1, TRRAP, TSSK3, TSSK4, TTN, UBR5, ULK1, ULK2, ULK4, VCPIP1,
VEGFC, VPS13B, VRK1, WDHD1, WNK2, WNK4, WT1, XPA, XPO4, ZBTB16, ZMYM2, ZNF331, ZNF521, ZNF608, ZNF668
